Organism: Homo sapiens
Source: miEAA, NPInter precursor

microRNAs (2):
- hsa-mir-122
- hsa-mir-32

microRNA set: NONHSAG002625
